Gene set: IGROV1
Species: Homo sapiens
Database: Enrichr library NCI-60 Cancer Cell Lines
Set type: genes highly expressed in a cancer cell line relative to other lines
Resource: http://biogps.org/downloads/

Genes (255):
ACE2, ACVR1B, ADAMTS9, AFDN, AGRN, ANK1, ANXA4, AP2A2, APLP2, ARSL, ATP5IF1, ATP7B, B9D2, BABAM2, BARX1, BFSP1, BORCS6, BTNL8, CACFD1, CAMKMT, CAPN9, CARMIL1, CAT, CBX6, CBX8,
CCDC198, CCN3, CCNG2, CCR10, CD24, CDC42EP2, CDH5, CDK16, CDR2L, CHST7, CLDN1, CLDN3, CLINT1, CLSTN1, CLUL1, COBLL1, COG7, COL18A1, COL4A1, COL4A2, CPD, CRYM, CYBA, CYP2C18, CYP2C9,
CYREN, DAPK1, DDX52, DEFB1, DHX29, DIAPH2, DLX5, DLX6, DMTN, DNASE1L1, DNM2, DPP4, DUSP5, DUSP6, ELK4, ERMP1, ETHE1, EVA1B, FAM107A, FARP1, FAS, FCGBP, FGF18, FLJ34077, FNDC8,
FOXJ1, FOXO1, FRMD4A, FXYD2, FZD4, FZD7, GIPC1, GLA, GLS, GLUD1, GNAI1, GPRC5B, GPRC5C, GSTT1, HEXIM1, HIPK2, HNF1B, HNRNPL, HOXB5, HOXB6, HOXB7, HOXD3, HS6ST1, ID4, IFITM2,
IGF2BP3, INAVA, INCENP, ING1, ITGB4, ITPA, JAG1, KAZN, KCNC4, KCNJ16, KCNJ2, KCNK1, KHDRBS2, KLF5, KRT24, LAMA5, LAMC1, LDLR, LEFTY1, LGR4, LIN28A, LINC01963, LMO4, LOC100288413, LRBA,
LRRFIP1, LY9, MAP3K9, MBL1P, MECOM, MFAP5, MFHAS1, MINDY2, MLLT3, MMP7, MPI, MPST, MTA2, MTMR6, MTSS1, MVK, MXD4, MYLIP, MYOZ1, NAA40, NEK3, NEUROG3, NFAT5, NFKB2, NID2,
NOS1, NR2F2, NRIP1, NSFL1C, NUAK1, NYX, OGFR, OR2F1, PARD3, PARD6B, PARG, PAX8, PCGF2, PCSK5, PDPK1, PDZK1IP1, PGBD5, PGM5, PHLDA3, PIK3R1, PKP4, PLCXD1, PLEKHA1, PLXNB2, PNRC1,
POGLUT2, POU3F3, PPP1R9A, PRKAB1, PRKCZ, PRODH, PRRX2, PSORS1C2, PTAFR, PTPA, PTPN3, PTPRS, RAB3B, RBKS, RBPMS, RIN2, RNASET2, SALL1, SCAMP2, SCN2A, SEMA4A, SEMA6A, SGSM3, SHC3, SIPA1L3,
SLC11A2, SLC12A3, SLC25A1, SLC25A37, SLC26A2, SLC34A2, SLC37A1, SLC3A1, SLCO4A1, SOX13, SOX17, SPON1, SPP1, SPRY1, SPRY2, SPTBN2, SPTLC2, SQLE, SREBF2, SRGAP2, STAT3, STMN3, SUOX, TACC2, TBX6,
TCTN3, TES, TGFBR2, TGFBR3, TGM3, TJP2, TLE3, TLN2, TMEM187, TMPRSS4, TNF, TNFRSF11B, TNK1, TOX3, TRPC6, TTLL4, UTRN, VAV3, VGLL4, VPS13D, WDR59, WDR91, ZBTB10, ZDHHC8BP, ZFP36L1,
ZFYVE9, ZHX2, ZHX3, ZNF395, ZNHIT2
